# pou4f3

Organism: Danio rerio
Source: FishEnrichr library GO Biological Process 2018
Set type: genes annotated to a Gene Ontology biological process

Genes (53):
- nipbla (NIPBL cohesin loading factor a)
- fmr1 (fragile X messenger ribonucleoprotein 1)
- hsbp1b (heat shock factor binding protein 1b)
- kif22 (kinesin family member 22)
- med14 (mediator complex subunit 14)
- gabarapa (GABA type A receptor-associated protein a)
- veph1 (ventricular zone expressed PH domain-containing 1)
- fgf3 (fibroblast growth factor 3)
- notch3 (notch receptor 3)
- foxa3 (forkhead box A3)
- arnt2 (aryl hydrocarbon receptor nuclear translocator 2)
- hdc (histidine decarboxylase)
- ocrl (OCRL inositol polyphosphate-5-phosphatase)
- adgrl2a (adhesion G protein-coupled receptor L2a)
- ino80e (INO80 complex subunit E)
- enpp2 (ectonucleotide pyrophosphatase/phosphodiesterase 2)
- fgf16 (fibroblast growth factor 16)
- psmd12 (proteasome 26S subunit, non-ATPase 12)
- marcksa (myristoylated alanine-rich protein kinase C substrate a)
- cdh2 (cadherin 2, type 1, N-cadherin (neuronal))
- ralgapa1 (Ral GTPase activating protein catalytic subunit alpha 1)
- pals1a (protein associated with LIN7 1, MAGUK p55 family member a)
- smarcd1 (SWI/SNF related BAF chromatin remodeling complex subunit D1)
- msi1
- cenpw (centromere protein W)
- ntrk3a (neurotrophic tyrosine kinase, receptor, type 3a)
- aldoaa (aldolase, fructose-bisphosphate A a)
- mib1 (MIB E3 ubiquitin protein ligase 1)
- hoxb5b (homeobox B5b)
- hoxb5a (homeobox B5a)
- acanb (aggrecan b)
- zranb1b (zinc finger, RAN-binding domain containing 1b)
- yap1 (Yes1 associated transcriptional regulator)
- fgf19 (fibroblast growth factor 19)
- disc1 (DISC1 scaffold protein)
- phox2a (paired like homeobox 2A)
- ypel3 (yippee-like 3)
- glra1 (glycine receptor, alpha 1)
- gsc (goosecoid)
- pou5f3 (POU domain, class 5, transcription factor 3)
- kif6 (kinesin family member 6)
- nipblb (NIPBL cohesin loading factor b)
- psmd3 (proteasome 26S subunit, non-ATPase 3)
- zranb1a (zinc finger, RAN-binding domain containing 1a)
- marcksb (myristoylated alanine-rich protein kinase C substrate b)
- trim69 (tripartite motif containing 69)
- gas2l3 (growth arrest specific 2 like 3)
- acana (aggrecan a)
- rpl10 (ribosomal protein L10)
- ddx46 (DEAD-box helicase 46)
- agrn (agrin)
- lgi1a (leucine rich glioma inactivated 1a)
- irx1a (iroquois homeobox 1a)
